GO term: SUMO-specific endopeptidase activity
Species: Sus scrofa
Database: Gene Ontology annotations
Description: Catalysis of the hydrolysis of peptide bonds between an alpha-carboxyl group and an alpha-amino group within the small conjugating protein SUMO.
Identifier: GO:0070139
Parent terms: is a ubiquitin-like protein-specific endopeptidase activity
Aspect: molecular function
Evidence codes: IBA biological aspect of ancestor; IEA electronic annotation

Genes annotated directly (3):
- SENP1 (SUMO specific peptidase 1): enables, IEA
- SENP6 (SUMO specific peptidase 6): enables, IBA; IEA
- SENP7 (SUMO specific peptidase 7): enables, IBA; IEA
